receptor serine/threonine kinase binding
Gallus gallus, Gene Ontology annotations

Binding to a receptor that possesses protein serine/threonine kinase activity.

Identifier: GO:0033612
Parent terms: is a signaling receptor binding
Child terms with annotated genes: transmembrane receptor protein serine/threonine kinase binding (13)
Aspect: molecular function
Evidence codes: IEA electronic annotation

Genes annotated directly (1):
- BMP10 (bone morphogenetic protein 10): enables, IEA

Further genes annotated to more specific terms (13):
BMP2, BMP3, BMP4, BMP5, BMP6, BMP7, CDH5, CFC1, INHBA, RSPO2, SCUBE3, SMAD6, SRC
